# PIP(20:4(8Z,11Z,14Z,17Z)/18:0)

Organism: Homo sapiens
Source: Harmonizome dataset HMDB Metabolites of Enzymes
Set type: metabolite
Association: protein-metabolite associations by manual literature curation
Measurement: association by literature curation

Genes (80):
- ACAP1 (ArfGAP with coiled-coil, ankyrin repeat and PH domains 1)
- ASAP1 (ArfGAP with SH3 domain, ankyrin repeat and PH domain 1)
- ATP10A (ATPase phospholipid transporting 10A (putative))
- ATP10B (ATPase phospholipid transporting 10B (putative))
- ATP10D (ATPase phospholipid transporting 10D (putative))
- ATP11A (ATPase phospholipid transporting 11A)
- ATP11B (ATPase phospholipid transporting 11B (putative))
- ATP11C (ATPase phospholipid transporting 11C (ATP11C blood group))
- ATP8A1 (ATPase phospholipid transporting 8A1)
- ATP8A2 (ATPase phospholipid transporting 8A2)
- ATP8B1 (ATPase phospholipid transporting 8B1)
- ATP8B2 (ATPase phospholipid transporting 8B2)
- ATP8B3 (ATPase phospholipid transporting 8B3)
- ATP8B4 (ATPase phospholipid transporting 8B4 (putative))
- ATP9A (ATPase phospholipid transporting 9A)
- CAVIN2 (caveolae associated protein 2)
- INPP5D (inositol polyphosphate-5-phosphatase D)
- INPPL1 (inositol polyphosphate phosphatase like 1)
- PIGA (phosphatidylinositol glycan anchor biosynthesis class A)
- PIGB (phosphatidylinositol glycan anchor biosynthesis class B)
- PIGC (phosphatidylinositol glycan anchor biosynthesis class C)
- PIGF (phosphatidylinositol glycan anchor biosynthesis class F)
- PIGG (phosphatidylinositol glycan anchor biosynthesis class G (EMM blood group))
- PIGH (phosphatidylinositol glycan anchor biosynthesis class H)
- PIGL (phosphatidylinositol glycan anchor biosynthesis class L)
- PIGM (phosphatidylinositol glycan anchor biosynthesis class M)
- PIGN (phosphatidylinositol glycan anchor biosynthesis class N)
- PIGO (phosphatidylinositol glycan anchor biosynthesis class O)
- PIGQ (phosphatidylinositol glycan anchor biosynthesis class Q)
- PIGS (phosphatidylinositol glycan anchor biosynthesis class S)
- PIGT (phosphatidylinositol glycan anchor biosynthesis class T)
- PIGU (phosphatidylinositol glycan anchor biosynthesis class U)
- PIGV (phosphatidylinositol glycan anchor biosynthesis class V)
- PIGW (phosphatidylinositol glycan anchor biosynthesis class W)
- PIGX (phosphatidylinositol glycan anchor biosynthesis class X)
- PIGY (phosphatidylinositol glycan anchor biosynthesis class Y)
- PIGZ (phosphatidylinositol glycan anchor biosynthesis class Z (Gwada blood group))
- PIK3C3 (phosphatidylinositol 3-kinase catalytic subunit type 3)
- PIK3CA (phosphatidylinositol-4,5-bisphosphate 3-kinase catalytic subunit alpha)
- PIK3CB (phosphatidylinositol-4,5-bisphosphate 3-kinase catalytic subunit beta)
- PIK3CD (phosphatidylinositol-4,5-bisphosphate 3-kinase catalytic subunit delta)
- PIK3CG (phosphatidylinositol-4,5-bisphosphate 3-kinase catalytic subunit gamma)
- PIP4P1 (phosphatidylinositol-4,5-bisphosphate 4-phosphatase 1)
- PIP4P2 (phosphatidylinositol-4,5-bisphosphate 4-phosphatase 2)
- PISD (phosphatidylserine decarboxylase)
- PITPNA (phosphatidylinositol transfer protein alpha)
- PITPNB (phosphatidylinositol transfer protein beta)
- PITPNC1 (phosphatidylinositol transfer protein cytoplasmic 1)
- PITPNM1 (phosphatidylinositol transfer protein membrane associated 1)
- PITPNM2 (phosphatidylinositol transfer protein membrane associated 2)
- PITPNM3 (PITPNM family member 3)
- PLA1A (phospholipase A1 member A)
- PLCB1 (phospholipase C beta 1)
- PLCB2 (phospholipase C beta 2)
- PLCB3 (phospholipase C beta 3)
- PLCB4 (phospholipase C beta 4)
- PLCD1 (phospholipase C delta 1)
- PLCD3 (phospholipase C delta 3)
- PLCD4 (phospholipase C delta 4)
- PLCE1 (phospholipase C epsilon 1)
- PLCG1 (phospholipase C gamma 1)
- PLCG2 (phospholipase C gamma 2)
- PLCH1 (phospholipase C eta 1)
- PLCH2 (phospholipase C eta 2)
- PLCXD1 (phosphatidylinositol specific phospholipase C X domain containing 1)
- PLCXD2 (phosphatidylinositol specific phospholipase C X domain containing 2)
- PLCXD3 (phosphatidylinositol specific phospholipase C X domain containing 3)
- PLCZ1 (phospholipase C zeta 1)
- PLEKHA8 (pleckstrin homology domain containing A8)
- PLSCR1 (phospholipid scramblase 1)
- PLSCR2 (phospholipid scramblase 2)
- PLSCR3 (phospholipid scramblase 3)
- PLSCR4 (phospholipid scramblase 4)
- PLSCR5 (phospholipid scramblase family member 5)
- PLTP (phospholipid transfer protein)
- PREX1 (phosphatidylinositol-3,4,5-trisphosphate dependent Rac exchange factor 1)
- PTDSS1 (phosphatidylserine synthase 1)
- PTDSS2 (phosphatidylserine synthase 2)
- PTEN (phosphatase and tensin homolog)
- TPTE2 (transmembrane phosphoinositide 3-phosphatase and tensin homolog 2)

Link: http://www.hmdb.ca/metabolites/HMDB10020
